# regulation of leukocyte proliferation (GO:0070663)

Organism: Mus musculus
Source: miEAA, GO Annotations indirect mature

microRNAs (3):
mmu-miR-3473c, mmu-miR-1894-5p, mmu-miR-692
